# alpha-(1,2)-fucosyltransferase activity

Organism: Mus musculus
Source: Gene Ontology annotations
Aspect: molecular function
Evidence codes: IDA direct assay; IMP mutant phenotype; ISO sequence orthology

Catalysis of the transfer of an L-fucosyl group from GDP-beta-L-fucose to an acceptor molecule to form an alpha-(1->2) linkage.

Genes annotated directly (2):
- Fut1 (fucosyltransferase 1): enables, IDA PMID:11368156; IDA PMID:14967068
- Fut2 (fucosyltransferase 2): enables, IDA PMID:11018479; IDA PMID:11368156; IMP PMID:11713270; IDA PMID:14967068; 1 more

Further genes annotated to more specific terms (1):
Fut2b

Identifier: GO:0031127
Synonyms: alpha-(1->2)-fucosyltransferase activity; alpha-1,2-fucosyltransferase activity
Parent terms: is a fucosyltransferase activity
Child terms with annotated genes: galactoside 2-alpha-L-fucosyltransferase activity (3)
